Organism: Homo sapiens
Source: Harmonizome dataset HPO Gene-Disease Associations
Set type: phenotype
Association: gene-phenotype associations by mapping disease genes to disease phenotypes
Measurement: association by data aggregation

Genes (84):
- ANK1 (ankyrin 1)
- ASXL1 (ASXL transcriptional regulator 1)
- B3GLCT (beta 3-glucosyltransferase)
- B9D2 (B9 domain containing 2)
- BAZ1B (bromodomain adjacent to zinc finger domain 1B)
- BLM (BLM RecQ like helicase)
- CD96 (CD96 molecule)
- CHL1 (cell adhesion molecule L1 like)
- CLIP2 (CAP-Gly domain containing linker protein 2)
- CNTN4 (contactin 4)
- COX7B (cytochrome c oxidase subunit 7B)
- CRBN (cereblon)
- DCHS1 (dachsous cadherin-related 1)
- DEAF1 (DEAF1 transcription factor)
- ELN (elastin)
- ERF (ETS2 repressor factor)
- EYA1 (EYA transcriptional coactivator and phosphatase 1)
- FANCB (FA complementation group B)
- FAT4 (FAT atypical cadherin 4)
- FGF20 (fibroblast growth factor 20)
- FGFR2 (fibroblast growth factor receptor 2)
- FGFR3 (fibroblast growth factor receptor 3)
- FLNB (filamin B)
- FUCA1 (alpha-L-fucosidase 1)
- FUZ (fuzzy planar cell polarity protein)
- GDF3 (growth differentiation factor 3)
- GDF6 (growth differentiation factor 6)
- GPC3 (glypican 3)
- GTF2I (general transcription factor IIi)
- GTF2IRD1 (GTF2I repeat domain containing 1)
- HCCS (holocytochrome c synthase)
- HIC1 (HIC ZBTB transcriptional repressor 1)
- HOXA13 (homeobox A13)
- HOXD13 (homeobox D13)
- ITGA8 (integrin subunit alpha 8)
- KANSL1 (KAT8 regulatory NSL complex subunit 1)
- KCNK9 (potassium two pore domain channel subfamily K member 9)
- KIF22 (kinesin family member 22)
- KMT2A (lysine methyltransferase 2A)
- LBR (lamin B receptor)
- LETM1 (leucine zipper and EF-hand containing transmembrane protein 1)
- LIFR (LIF receptor subunit alpha)
- LIG4 (DNA ligase 4)
- LIMK1 (LIM domain kinase 1)
- MASP1 (MBL associated serine protease 1)
- MED12 (mediator complex subunit 12)
- MEOX1 (mesenchyme homeobox 1)
- MNX1 (motor neuron and pancreas homeobox 1)
- NELFA (negative elongation factor complex member A)
- NFIX (nuclear factor I X)
- NOTCH3 (notch receptor 3)
- NSD1 (nuclear receptor binding SET domain protein 1)
- NSD2 (nuclear receptor binding SET domain protein 2)
- NSUN2 (NOP2/Sun RNA methyltransferase 2)
- PAFAH1B1 (platelet activating factor acetylhydrolase 1b regulatory subunit 1)
- PDGFRB (platelet derived growth factor receptor beta)
- POC1A (POC1 centriolar protein A)
- PTCH1 (patched 1)
- RAB23 (RAB23, member RAS oncogene family)
- RET (ret proto-oncogene)
- RFC2 (replication factor C subunit 2)
- RMRP (RNA component of mitochondrial RNA processing endoribonuclease)
- ROR2 (ROR family WNT receptor 2)
- RPS19 (ribosomal protein S19)
- RUNX2 (RUNX family transcription factor 2)
- SBDS (SBDS ribosome maturation factor)
- SETBP1 (SET binding protein 1)
- SHANK3 (SH3 and multiple ankyrin repeat domains 3)
- SIX1 (SIX homeobox 1)
- SLC26A2 (solute carrier family 26 member 2)
- SOX9 (SRY-box transcription factor 9)
- TBL2 (transducin beta like 2)
- TBX2 (T-box transcription factor 2)
- TBX4 (T-box transcription factor 4)
- TBX6 (T-box transcription factor 6)
- TFAP2A (transcription factor AP-2 alpha)
- TMCO1 (transmembrane and coiled-coil domains 1)
- TNFRSF1A (TNF receptor superfamily member 1A)
- TWIST2 (twist family bHLH transcription factor 2)
- UBA1 (ubiquitin like modifier activating enzyme 1)
- VANGL1 (VANGL planar cell polarity protein 1)
- WNT5A (Wnt family member 5A)
- WNT7A (Wnt family member 7A)
- YWHAE (tyrosine 3-monooxygenase/tryptophan 5-monooxygenase activation protein epsilon)

Set: abnormality of the sacrum
An abnormality of the sacral bone. (Human Phenotype Ontology, HP_0005107)
Link: http://compbio.charite.de/hpoweb/showterm?id=HP:0005107
